FATTY LIVER DISEASE, NONALCOHOLIC, SUSCEPTIBILITY TO, 2
Homo sapiens, DisGeNET, all sources

UMLS: C3150651
Class: Finding

Score 0.1 to 0.3 (63):
- ACADM (acyl-CoA dehydrogenase medium chain)
- ACADVL (acyl-CoA dehydrogenase very long chain)
- ACO1 (aconitase 1)
- ACTB (actin beta)
- APOE (apolipoprotein E)
- ATP5F1A (ATP synthase F1 subunit alpha)
- COL1A1 (collagen type I alpha 1 chain)
- CYP2E1 (cytochrome P450 family 2 subfamily E member 1)
- CYP8B1 (cytochrome P450 family 8 subfamily B member 1)
- NQO1 (NAD(P)H quinone dehydrogenase 1)
- EZH2 (enhancer of zeste 2 polycomb repressive complex 2 subunit)
- FOXO1 (forkhead box O1)
- G6PD (glucose-6-phosphate dehydrogenase)
- GSR (glutathione-disulfide reductase)
- HADHA (hydroxyacyl-CoA dehydrogenase trifunctional multienzyme complex subunit alpha)
- HMGCR (3-hydroxy-3-methylglutaryl-CoA reductase)
- HP (haptoglobin)
- IDE (insulin degrading enzyme)
- IGF1 (insulin like growth factor 1)
- IGF1R (insulin like growth factor 1 receptor)
- IL18 (interleukin 18)
- INSR (insulin receptor)
- IRS1 (insulin receptor substrate 1)
- JAK2 (Janus kinase 2)
- LEP (leptin)
- LEPR (leptin receptor)
- LPL (lipoprotein lipase)
- NFE2L2 (NFE2 like bZIP transcription factor 2)
- ABCB1 (ATP binding cassette subfamily B member 1)
- PHYH (phytanoyl-CoA 2-hydroxylase)
- PON2 (paraoxonase 2)
- MAPK8 (mitogen-activated protein kinase 8)
- RARRES2 (retinoic acid receptor responder 2)
- CCL2 (C-C motif chemokine ligand 2)
- CCL5 (C-C motif chemokine ligand 5)
- STAT3 (signal transducer and activator of transcription 3)
- TFRC (transferrin receptor)
- TLR4 (toll like receptor 4)
- TNF (tumor necrosis factor)
- UCP2 (uncoupling protein 2)
- IRS2 (insulin receptor substrate 2)
- ABCC3 (ATP binding cassette subfamily C member 3)
- ADIPOQ (adiponectin, C1Q and collagen domain containing)
- MFN2 (mitofusin 2)
- NR1H4 (nuclear receptor subfamily 1 group H member 4)
- NR1H3 (nuclear receptor subfamily 1 group H member 3)
- PGRMC1 (progesterone receptor membrane component 1)
- PPARGC1A (PPARG coactivator 1 alpha)
- ADAMTS13 (ADAM metallopeptidase with thrombospondin type 1 motif 13)
- SIRT2 (sirtuin 2)
- SIRT4 (sirtuin 4)
- SIRT3 (sirtuin 3)
- SIRT1 (sirtuin 1)
- CIDEB (cell death inducing DFFA like effector b)
- SIDT2 (SID1 transmembrane family member 2)
- SIRT6 (sirtuin 6)
- RETN (resistin)
- HAMP (hepcidin antimicrobial peptide)
- ABCG5 (ATP binding cassette subfamily G member 5)
- ABCG8 (ATP binding cassette subfamily G member 8)
- PNPLA3 (patatin like domain 3, 1-acylglycerol-3-phosphate O-acyltransferase)
- DGAT2 (diacylglycerol O-acyltransferase 2)
- NLRP3 (NLR family pyrin domain containing 3)
